Organism: Homo sapiens
Source: ChEA3 tissue library, innate immunity
Content: genes co-expressed with the factor in samples of this tissue

Co-expressed genes (300):
OAZ3, GLYATL1P2, ZDHHC23, ZSCAN12, MARK2P4, ZMYM1, ADH1C, RP11-156G14.6, EEF1DP1, IGHV3-20, CEACAMP3, PABPC1P6, OR1E1, FAM27D1, CTD-2350C19.5, PABPC1P12, RP11-1217F2.22, AL355480.1, PABPC1P13, DSG1, BCO1, AC093166.2, CTD-3018O17.5, RP11-10F11.3, OR4C9P,
PABPC1P8, PABPC1P9, UBTFL5, CTC-352P4.1, CTD-2611O12.6, RP11-201O14.1, AC002310.10, FAM218A, RP13-1056D16.2, RP11-93I21.2, RP11-395P16.1, RP11-241F15.1, CRYBA1, PSMD10P1, IGKJ3, RP11-161H23.8, MTND5P19, IGKJ4, PLIN1, RPL23AP75, RP11-314N13.10, RP11-737O24.3, AC233755.2, IGKV3-11, C12orf42,
ACSM1, ACSM3, PCNAP3, KB-1027C11.4, RP11-674I16.2, UBTFL1, CFL1P5, FDPSP8, CFAP100, NRAP, RBM11, ZBTB24, COA1, RP11-648O15.1, LRRC37A11P, RP11-822E23.6, PGBD1, XXBAC-B33L19.15, LLNLR-285B5.1, PSMC1P5, NRIP2, AC011330.5, IGKJ5, CCDC32, HSPE1P27,
TBC1D29P, MTND5P9, PABPC1L2A, RNPS1P1, RP1, DMRT1, SETP10, GLRA1, ARL9, AC009961.5, GALNTL5, RPS3AP44, CTD-2192J16.17, TTC21A, BBIP1, ELK4, ARHGAP42P5, ADAMTS6, DIPK2B, RPL39P36, ZNF33B, CTD-2616J11.11, DDX6P2, AGGF1P8, TLL2,
RPL9P3, HSD11B1L, RP11-159F24.2, LIPE, S1PR1, PLA2G4D, IGKV3D-11, ZNF566, RP11-15B24.5, DUX4L45, RPSAP76, ELF3, RPS2P45, AL132640.1, RP11-61D1.3, IGHV3-43, CTD-2207O23.12, ZNF136, IGHJ4, PAEP, RP11-34P1.1, STIM1, FOXI3, ACTL11P, CTA-313A17.2,
ZNF626, CNGA1, AC004381.8, RGN, MYPN, TRIM61, RPL18AP15, ABCB1, SMIM10, STX16-NPEPL1, AP4M1, LDHAL6A, IGHEP2, RP11-551L14.4, SUGP1, WNT7B, RPUSD4, ERCC5, MDH1B, FAM86C1P, C8orf44, OR7A17, CTCFL, GALNT15, OFCC1,
RPSAP36, KASH5, CACNA1I, RMDN1, DUX4L31, ICA1L, SLC7A13, CCDC192, PDE6A, TENT5C, FKBP9P1, RP11-452D2.2, AL353662.1, PAX5, HNF4A, CLDND2, CRIPTO, CD160, CCDC198, CCDC38, C4BPA, GLYATL1, RP11-345P4.6, SULT1E1, TBC1D26,
RP11-371E8.4, ZNF862, ALG1L1P, ZNF408, CRYZL1, CDAN1, GEMIN8, RPP40, FBXO5, GS1-124K5.2, SCTR, C2orf15, RP11-680E19.1, GLRA3, ENPP7P8, GTF2H2C_2, DYDC1, LGI1, CHMP1B2P, EYS, CABP4, FXYD3, RP11-278C7.1, AC136289.1, TERB2,
PNLIPP1, HMGB1P39, RP11-16E23.4, EGFL8, FGD3, AC009060.2, TFAP2E, RNF222, RP11-163E9.1, SLC30A2, ERVMER34-1, AC016712.1, DCDC1, IGHM, ZYG11A, FER1L5, NOX4, SYNE4, LRRC74B, RP11-104G3.2, AMER3, SEC14L3, MTND5P35, HEATR4, CEACAM5,
RP11-333E13.4, IGKV3OR2-268, SYNE2, SGO1, SLC30A10, NTRK1, SPATA31C1, CYP2B6, SUCLG2P4, IHO1, VRTN, ANGPT2, HMGB1P3, RIPPLY3, RTKN2, RPS20P22, FBXO7, ZNF549, LYRM2, ATP1A4, KCNA7, SPATA21, CEP104, LRRC10, EML6,
RP11-9J18.1, ACBD4, GRAPL, PCDHB11, COLEC11, C7, RPS6P20, PACRGL, SLC35A2, BUD13, RP11-386I23.1, NEK10, SCNN1A, TAMM41, TM9SF1, PROX2, RNLS, KATNAL2, ARID2, RSPH10B, RSPH10B2, SHISAL2A, NUP54, RP13-130D24.1, USHBP1,
MS4A10, DYNC1I1, RP11-313J2.1, PXMP2, RBM15, MIXL1, CIAO3, RP11-177B4.1, DNAJC22, FUT2BP, RP11-226E21.4, RP11-44D5.1, RP11-147I3.1, NOL9, TMEM40, RFT1, NAPSA, CIMIP5, RP11-646I6.3, BX004987.1, ZNF99, IGKJ1, EGFEM1P, AC129492.1, MTCO3P21

Transcription factor: ZNF599 (zinc finger protein 599)
